# gamma-delta T cell differentiation

Organism: Homo sapiens
Source: Gene Ontology annotations
Aspect: biological process
Evidence codes: IEA electronic annotation; ISS sequence or structural similarity

The process in which a relatively unspecialized hemopoietic cell acquires specialized features of a gamma-delta T cell. A gamma-delta T cell is a T cell that expresses a gamma-delta T cell receptor complex.

Genes annotated directly (3):
- JAG2 (jagged canonical Notch ligand 2): involved in, IEA
- SOX13 (SRY-box transcription factor 13): involved in, ISS; IEA
- TCF7 (transcription factor 7): involved in, ISS

Further genes annotated to more specific terms (2):
- KLRC1 (killer cell lectin like receptor C1)
- SCART1 (scavenger receptor family member expressed on T cells 1)

Identifier: GO:0042492
Synonyms: gamma-delta T lymphocyte differentiation; gamma-delta T-cell differentiation; gamma-delta T-lymphocyte differentiation
Parent terms: is a T cell differentiation; is a gamma-delta T cell activation
Child terms with annotated genes: gamma-delta intraepithelial T cell differentiation (1); gamma-delta T cell lineage commitment (1)
